GO term: chromatin organization
Species: Homo sapiens
Database: Gene Ontology annotations
Description: The assembly or remodeling of chromatin composed of DNA complexed with histones, other associated proteins, and sometimes RNA.
Identifier: GO:0006325
Synonyms: chromatin organisation; establishment of chromatin architecture; establishment or maintenance of chromatin architecture
Parent terms: is a cellular component organization
Child terms with annotated genes: nucleosome assembly (79); DNA replication-dependent chromatin assembly (9); chromatin remodeling (710); CENP-A containing chromatin assembly (11); sperm DNA decondensation (1); sperm DNA condensation (17); heterochromatin organization (244); chromatin looping (17); DNA replication-dependent chromatin disassembly (4); chromosomal DNA methylation maintenance following DNA replication (3); nucleolar chromatin organization (8)
Aspect: biological process
Further genes annotated only to more specific terms: 675
Evidence codes: IBA biological aspect of ancestor; IDA direct assay; IEA electronic annotation; IMP mutant phenotype; ISS sequence or structural similarity; NAS non-traceable author statement; TAS traceable author statement

Genes annotated directly (63):
- HMG20A (high mobility group 20A): involved in, NAS PMID:10773667
- LRWD1 (leucine rich repeats and WD repeat domain containing 1): involved in, IMP PMID:20932478; IBA
- H4C1 (H4 clustered histone 1): involved in, NAS PMID:15951514; NAS PMID:31790919; NAS PMID:37384673
- EZH2 (enhancer of zeste 2 polycomb repressive complex 2 subunit): involved in, TAS PMID:8921387
- SUV39H2 (SUV39H2 histone lysine methyltransferase): involved in, IMP PMID:10949293
- PARP10 (poly(ADP-ribose) polymerase family member 10): involved in, IDA PMID:15674325
- MTA2 (metastasis associated 1 family member 2): involved in, TAS PMID:10444591
- SOX2 (SRY-box transcription factor 2): involved in, NAS PMID:7849401
- TCF7L1 (transcription factor 7 like 1): involved in, NAS PMID:11085512; NAS PMID:1741298
- NUCKS1 (nuclear casein kinase and cyclin dependent kinase substrate 1): involved in, ISS; IEA
- H2AZ1 (H2A.Z variant histone 1): involved in, NAS PMID:31790919
- HDAC3 (histone deacetylase 3): involved in, TAS PMID:12711221
- SUV39H1 (SUV39H1 histone lysine methyltransferase): involved in, TAS PMID:10949293
- SATB1 (SATB homeobox 1): involved in, TAS PMID:1505028
- SIRT1 (sirtuin 1): involved in, IMP PMID:22956909
- HDAC10 (histone deacetylase 10): involved in, NAS PMID:11861901
- HNRNPU (heterogeneous nuclear ribonucleoprotein U): involved in, TAS PMID:24463464
- HIRIP3 (HIRA interacting protein 3): involved in, IDA PMID:38334665; TAS PMID:9710638
- HDAC11 (histone deacetylase 11): involved in, TAS PMID:12711221
- SAFB (scaffold attachment factor B): involved in, TAS PMID:1324173
- HDAC8 (histone deacetylase 8): involved in, TAS PMID:10748112; TAS PMID:12711221
- H2BC12 (H2B clustered histone 12): involved in, NAS PMID:15951514; IBA
- THAP7 (THAP domain containing 7): involved in, IDA PMID:16195249
- H2AC4 (H2A clustered histone 4): involved in, NAS PMID:15951514; NAS PMID:31790919
- SOX1 (SRY-box transcription factor 1): involved in, NAS PMID:9337405
- H1-5 (H1.5 linker histone, cluster member): involved in, IMP PMID:22956909
- RSF1 (remodeling and spacing factor 1): involved in, IDA PMID:11691835
- H3-4 (H3.4 histone, cluster member): involved in, NAS PMID:31790919
- TOP2A (DNA topoisomerase II alpha): involved in, IMP PMID:12711669
- DHX9 (DExH-box helicase 9): involved in, IMP PMID:12711669
- HMGB2 (high mobility group box 2): involved in, NAS PMID:11909973
- H2AC6 (H2A clustered histone 6): involved in, NAS PMID:37384673
- H3C13 (H3 clustered histone 13): involved in, NAS PMID:31790919
- M1AP (meiosis 1 associated protein): involved in, NAS PMID:9927484
- CDAN1 (codanin 1): acts upstream of or within, IMP PMID:21364188 | acts upstream of positive effect, IMP PMID:22407294 | involved in, IBA
- VCX (variable charge X-linked): involved in, TAS PMID:12862317
- H2AC11 (H2A clustered histone 11): involved in, NAS PMID:15951514
- DNTTIP1 (deoxynucleotidyltransferase terminal interacting protein 1): involved in, IDA PMID:32591534; IBA
- PCNA (proliferating cell nuclear antigen): involved in, IDA PMID:37014751
- MOS (MOS proto-oncogene, serine/threonine kinase): involved in, ISS (happens during female meiosis II); IEA
- H3C1 (H3 clustered histone 1): involved in, NAS PMID:15951514; NAS PMID:31790919; NAS PMID:37384673
- SETD7 (SET domain containing 7, histone lysine methyltransferase): involved in, NAS PMID:12514135
- SMARCA5 (SNF2 related chromatin remodeling ATPase 5): involved in, IDA PMID:11691835
- EHMT1 (euchromatic histone lysine methyltransferase 1): involved in, IDA PMID:12004135
- PWWP3A (PWWP domain containing 3A, DNA repair factor): involved in, IMP PMID:20347427; IBA
- EZHIP (EZH inhibitory protein): involved in, IDA PMID:29909548
- PADI4 (peptidyl arginine deiminase 4): involved in, TAS; ISS; IEA
- MIDEAS (mitotic deacetylase associated SANT domain protein): involved in, IDA PMID:32591534
- ZBTB7A (zinc finger and BTB domain containing 7A): involved in, ISS; IEA
- HDAC1 (histone deacetylase 1): involved in, TAS PMID:12711221; IDA PMID:32591534
- SOX15 (SRY-box transcription factor 15): involved in, NAS PMID:8332506
- ATRX (ATRX chromatin remodeler): involved in, IMP PMID:22391447
- HMGA2 (high mobility group AT-hook 2): involved in, TAS PMID:19551524
- ZZZ3 (zinc finger ZZ-type containing 3): involved in, IMP PMID:30217978
- USP36 (ubiquitin specific peptidase 36): involved in, IMP PMID:29274341
- L3MBTL1 (L3MBTL histone methyl-lysine binding protein 1): involved in, IDA PMID:17540172
- H2AZ2 (H2A.Z variant histone 2): involved in, NAS PMID:31790919
- BANF1 (barrier to autointegration nuclear assembly factor 1): involved in, IDA PMID:28841419
- H2BC10 (H2B clustered histone 10): involved in, NAS PMID:37384673; IBA
- FIRRE (firre intergenic repeating RNA element): involved in, IDA PMID:24463464; TAS PMID:31048766
- ACTL6B (actin like 6B): involved in, NAS PMID:10380635
- H2BC11 (H2B clustered histone 11): involved in, NAS PMID:15951514; NAS PMID:31790919; IBA
- CABIN1 (calcineurin binding protein 1): involved in, IEA; IBA

Genes annotated directly: involved in, IBA (36):
- H2BC1 (H2B clustered histone 1)
- HMGN4 (high mobility group nucleosomal binding domain 4)
- H2BC17 (H2B clustered histone 17)
- FAM50A (family with sequence similarity 50 member A)
- ING4 (inhibitor of growth family member 4)
- H2BC15 (H2B clustered histone 15)
- H2BK1 (H2B.K variant histone 1)
- H2BC20P (H2B clustered histone 20, pseudogene)
- H2BC12L (H2B clustered histone 12 like)
- ING3 (inhibitor of growth family member 3)
- H2BC9 (H2B clustered histone 9)
- H2BC26 (H2B clustered histone 26)
- UBN2 (ubinuclein 2)
- UBN1 (ubinuclein 1)
- H2BC13 (H2B clustered histone 13)
- HMGN1 (high mobility group nucleosome binding domain 1)
- RAD54L2 (RAD54 like 2)
- ING5 (inhibitor of growth family member 5)
- HMGN2 (high mobility group nucleosomal binding domain 2)
- GATAD1 (GATA zinc finger domain containing 1)
- H2BC19P (H2B clustered histone 19, pseudogene)
- H2BW2 (H2B.W histone 2)
- HMGN3 (high mobility group nucleosomal binding domain 3)
- H2BW1 (H2B.W histone 1)
- H2BC21 (H2B clustered histone 21)
- TRIM28 (tripartite motif containing 28)
- EPC2 (enhancer of polycomb 2)
- H2BC14 (H2B clustered histone 14)
- EPC1 (enhancer of polycomb 1)
- H2BC18 (H2B clustered histone 18)
- FAM50B (family with sequence similarity 50 member B)
- ING2 (inhibitor of growth family member 2)
- ING1 (inhibitor of growth family member 1)
- H2BC5 (H2B clustered histone 5)
- HMGN2P46 (high mobility group nucleosomal binding domain 2 pseudogene 46)
- H2BC3 (H2B clustered histone 3)

Genes annotated directly: involved in, IEA (73):
ASF1A, ASF1B, CCDC38, CDY1, CDY2A, CDYL2, CTR9, CXXC1, DEK, DNAJC2, FGF2, FMR1, HAT1, HIRA, HMGB1, HMGN5, HOTAIR, HTATSF1, KLF12, KMT2E, MALAT1, MBTD1, MDC1, MEG3, MLLT3,
MORC3, MORC4, MORF4L1, MORF4L2, MSH6, MSL3, MSL3B, MYD88, NCAPD3, NCAPG2, NEAT1, NFKBIZ, PCGF2, PHF13, PHF14, PHIP, PTMA, PWP1, PYGO1, RAD17, RAG2, RELA, RHNO1, RING1, RNF169,
RNF8, RPA1, RTF1, SPIN2A, SPIN2B, SPIN3, SPIN4, STK38, SUZ12, TAF1, TAF1L, TAF3, TAF7, TNF, TONSL, TOPBP1, TP53BP1, TRIM24, TTLL12, UVSSA, ZCWPW2, ZMYND8, ZNF618

Complexes and other annotated entities (13):
- NoRC chromatin remodelling complex: involved in, IEA
- PA200-20S-PA200 double-capped proteasome complex: involved in, IEA
- Nucleosome, variant H3.1t-H2A.2-H2B.1: involved in, NAS PMID:31790919
- RSF complex: involved in, IDA PMID:11691835
- Nucleosome complex, H2A type 1 variant: involved in, NAS PMID:15951514
- Nucleosome, variant H3.1-H2A.2-H2B.1: involved in, NAS PMID:31790919
- Nucleosome, variant H3.1-H2A.Z-H2B.1: involved in, NAS PMID:31790919
- PA200-20S single-capped proteasome: involved in, IEA
- MiDAC histone deacetylase complex, HDAC1 variant: involved in, IDA PMID:32591534
- Nucleosome, variant H3.2-H2A.2-H2B.1: involved in, NAS PMID:31790919
- Nucleosome, variant H3.1-H2A.V-H2B.1: involved in, NAS PMID:31790919
- Hexasome complex: involved in, NAS PMID:37384673
- Nucleosome complex, H2BC12 variant: involved in, NAS PMID:15951514
